ZNF221 (zinc finger protein 221)
Homo sapiens, ChEA3 tissue library, fibroblast

Content: genes co-expressed with the factor in samples of this tissue

Co-expressed genes (300):
RP11-744O11.2 MAN1A2P1 CTB-16J4.1 ZNF723 ZNF98 RPL21P11 ZFP30 PSG9 ZNF699 SFTA3 DHRS2 KCNE1 CTD-2063L20.1 LEAP2 RP11-175P19.2 AACSP1 ESCO2 RPL29P25 CSNK1A1 ZNF493 ZNF841 KRT18P42 EEF1A1P42 FTCD RP11-667F9.1
NPM1P48 MSH6 RP11-561N12.2 RPS10P28 RPS4XP6 ZNF738 PRELID3B ZNF727 EIF2S3 HNRNPA1L3 EEF1A1P13 TBL1XR1 RPS6P25 OR7E19P TOR1AIP2 FNIP1 HNRNPA1P38 ZNF257 HSP90AA6P XRCC6P4 GGT6 RP11-193H5.2 TET1P1 PSG10P FOXN2
KRT18P2 RP11-534L20.4 MOB1A HNRNPA3P14 SFTPB BNC2 RP11-758I14.2 NKX2-8 DPYSL2 NR1I3 KRT18P25 ZNF440 CYP4F3 CCDC144NL HNRNPA1P28 EIF2S3B MSH2 TBXA2R RP11-84H6.1 NKX2-1 RNMT ZNF969P ATRX AQP6 FAM171B
RSBN1L RP11-312J18.5 TMEM33 ZFX UQCRHL NBR2 RP11-79P5.10 PPP1CB TTL ZNF99 RP11-169K16.8 KRT18P33 ZNF431 ARSG ZNF345 NPM1P29 MEIOB ENO1P1 AC079834.1 BICC1 CCT5P2 RP11-7D5.2 HNRNPA1P50 ZNF726 ZNF451
C17orf75 RP11-111F16.2 H1-2 ARF1P2 RP11-561B11.1 TSPYL1 RP11-430L17.1 AC002310.17 KRT18P16 RP5-859M6.1 SMPD4P1 RPL6P12 SLC9A3P2 RP11-235E17.2 PPP6R3 ZNF729 RPL13P CFAP251 RP11-153M3.1 MIMS1 ZNF679 SMU1 CHMP4BP1 RPL5P25 RP11-889L3.1
NAMPTP1 HNRNPA1P32 HNRNPA1P39 AC016712.2 ZNF460 SEC22B C1QL4 ATF6 FEM1A RPS3AP49 RPL21P18 NPM1P5 KRT18P36 RPL13AP3 RP11-466F5.6 ZNF566 CBX3P1 DAMA-236L13.20 TPD52 SAR1A RP11-516A11.1 MIER1 AC025750.7 H1-4 SH2D6
ZC3H11B PHB1P7 RP11-535M15.2 RP3-375P9.2 C6orf62 BANF1P3 THRAP3 ZNF675 CFL1P3 PSG8 RP11-568G20.2 POMK NPM1P46 ZNF542P USP37 THUMPD1 CAPZA1 HNRNPA1P35 CBX3P5 EEF1A1P19 RBMS3 LTN1 ACTG1P11 ACTG1P2 PTEN
RP11-312J18.3 ZNF844 ZNF331 ZFP82 SPCS2P4 ELOCP31 LRPPRC KRT18P38 ZNF555 CCT5P1 WBP2NL HSP90AB3P TAPBP TMEM239 EIF4HP1 ZNF479 EEF1A1P22 LYL1 RPL3P1 RP11-114H7.1 ZNF714 THRAP3P1 RPL7AP6 TLK1 AC067945.3
ANXA2P2 AC156455.2 PRSS40A CYP1A2 CEACAM22P CLEC7A RP11-234B24.6 SEPTIN7P8 HMGB1P39 EEF1A1P16 RP11-281J9.1 MESTP3 RP11-288E14.2 TRMT5 CFAP97D1 VDAC1P5 RP11-33I11.3 AC083873.4 BOLL RPL7P48 RPL23AP75 HSPA9P1 PPIAP26 TNFSF14 H2BC8
CIROZ RP11-490H24.5 RP11-64K7.1 HNRNPA1P51 CNN2P7 GKAP1 EEF1B2P7 FTLP2 CHP1 AHCYP4 ITCH UBR2 CTC-281F24.2 ERO1A ZNF492 DKK2 RPS4XP2 MZB1 EEF1A1P25 RP11-451H23.2 NYAP2 ZNF676 TASOR TRAPPC2 RPS18P12
LSM12 CTBP2P5 PSME2P2 SRBD1 AGXT RP11-74M13.4 RP11-175B9.3 ARID5B ZNF283 LIN7C ZNF681 RP11-159H22.1 FTLP5 NPM1P31 RP11-300D11.3 HMGB1P13 KRT18P59 DNAAF1 DMBT1L1 NPM1P9 AC138645.2 RPS27P29 CTD-2547L16.3 HADHAP1 OR7H1P
NUP155 RPS3AP52 UBBP4 HYAL4 RAP2B AC002069.5 DGKB SLC4A1 MPPED2 ZDHHC8BP EEF1GP1 CAP1P2 BNIP3P28 THAP12P8 RPL10L RPL36A-HNRNPH2 ZNF780B PTPN7 FDPSP8 UGT2B15 AC110926.4 RP11-48B14.1 EIF4A1P4 RPL5P17 POTEC
